Cell type: Marginal zone B cell, Lymphoid tissue
Species: Mus musculus
Database: CellMarker 2.0
Cell Ontology: CL:0000845
Tissue: Lymphoid tissue
Condition: normal

Marker genes (11):
- Ighd (immunoglobulin heavy constant delta): reported as IgD; company (PMID )
- Pax5 (paired box 5): company (PMID )
- Igkv14-126 (immunoglobulin kappa variable 14-126): reported as IgM; company (PMID )
- Fcer1g (Fc receptor, IgE, high affinity I, gamma polypeptide): reported as CD23; company (PMID )
- Ebf1 (early B cell factor 1): company (PMID )
- Cd9 (CD9 antigen): company (PMID )
- Cd1d1 (CD1d1 antigen): company (PMID )
- Ptprc (protein tyrosine phosphatase receptor type C): reported as CD45R; company (PMID )
- Tcf3 (transcription factor 3): reported as E2A; company (PMID )
- Cd22 (CD22 antigen): company (PMID )
- Cr2 (complement receptor 2): reported as CD21, CD35; company (PMID )
